# TG(22:1(13Z)/20:2n6/o-18:0)

Organism: Homo sapiens
Source: Harmonizome dataset HMDB Metabolites of Enzymes
Set type: metabolite
Association: protein-metabolite associations by manual literature curation
Measurement: association by literature curation

Genes (34):
APOA1, APOA4, APOA5, APOB, APOC3, APOE, CD36, CEL, CES1, CETP, CPT1A, CPT1B, CPT2, DGAT1, DGAT2, LIPA, LIPC, LIPE, LIPF, LIPG, LPL, MGLL, MOGAT1, MOGAT2, MOGAT3,
MTTP, P4HB, PLB1, PNLIP, PNLIPRP1, PNLIPRP2, PNPLA3, PNPLA4, SLC27A1

Link: http://www.hmdb.ca/metabolites/HMDB51713
